# internal mRNA (guanine-N7-)-methyltransferase activity

Organism: Danio rerio
Source: Gene Ontology annotations
Aspect: molecular function
Evidence codes: IEA electronic annotation

Catalysis of the reaction: a guanosine in mRNA + S-adenosyl-L-methionine = an N(7)-methylguanosine in mRNA + S-adenosyl-L-homocysteine.

Genes annotated directly (1):
- mettl1 (methyltransferase 1, tRNA methylguanosine): enables, IEA

Identifier: GO:0160090
Parent terms: is a mRNA methyltransferase activity
